Disease: Oculocutaneous albinism type 8
Species: Homo sapiens
Database: Orphanet rare diseases and associated genes
Description: A type of oculocutaneous albinism characterized by mild hypopigmentation of the skin, hair, and eyes with moderate reduction of visual acuity and nystagmus. The ocular phenotype includes moderate foveal hypoplasia, iris transillumination, and hypopigmentation of the retina.
Identifier: ORPHA:597733
Parent terms: is a Oculocutaneous albinism

Associated genes (1):
- DCT (dopachrome tautomerase): disease-causing germline mutation(s), PMID:33100333
